cytoplasmic periphery of the nuclear pore complex
Mus musculus, Gene Ontology annotations

Cytoplasm situated in close proximity to a nuclear pore complex.

Identifier: GO:1990723
Parent terms: is a perinuclear region of cytoplasm
Aspect: cellular component
Evidence codes: IEA electronic annotation; ISO sequence orthology

Genes annotated directly (2):
- Rangap1 (RAN GTPase activating protein 1): located in, ISO
- Ranbp2 (RAN binding protein 2): located in, ISO; IEA
